Transcription factor: TEAD1 (TEA domain transcription factor 1) (part 3 of 4)
Species: Homo sapiens
Database: TFLink, small- and large-scale evidence

Targets, continued:
MRPL28, MRPL3, MRPL30, MRPL32, MRPL33, MRPL34, MRPL35, MRPL36, MRPL37, MRPL38, MRPL39, MRPL4, MRPL40, MRPL41, MRPL42, MRPL43, MRPL44, MRPL45, MRPL46, MRPL47, MRPL48, MRPL49, MRPL50, MRPL51, MRPL52,
MRPL53, MRPL54, MRPL55, MRPL57, MRPL58, MRPL9, MRPS10, MRPS11, MRPS12, MRPS14, MRPS15, MRPS16, MRPS17, MRPS18A, MRPS18B, MRPS18C, MRPS2, MRPS21, MRPS22, MRPS23, MRPS24, MRPS25, MRPS26, MRPS27, MRPS28,
MRPS30, MRPS31, MRPS33, MRPS34, MRPS35, MRPS5, MRPS6, MRPS7, MRRF, MRS2, MRTFA, MRTFB, MRTO4, MS4A15, MS4A3, MSANTD2, MSANTD3, MSANTD4, MSH2, MSH3, MSH4, MSH5, MSH6, MSI1, MSI2,
MSL1, MSL2, MSLN, MSMO1, MSMP, MSR1, MSRB1, MSRB3, MSS51, MST1, MST1R, MSTO1, MSX2, MT-ATP6, MT-CO1, MT-CO2, MT-CO3, MT-CYB, MT-ND1, MT-ND2, MT-ND4, MT-ND6, MT1A, MT1E, MT1X,
MT2A, MTA1, MTA2, MTA3, MTAP, MTARC1, MTBP, MTCH1, MTCH2, MTCL1, MTCL2, MTCP1, MTDH, MTERF1, MTERF2, MTERF3, MTERF4, MTF1, MTF2, MTFP1, MTFR1L, MTFR2, MTG2, MTHFD1, MTHFD1L,
MTHFD2, MTHFD2L, MTHFR, MTHFS, MTHFSD, MTIF2, MTIF3, MTLN, MTM1, MTMR1, MTMR10, MTMR11, MTMR12, MTMR14, MTMR2, MTMR3, MTMR4, MTMR7, MTMR9, MTNAP1, MTO1, MTOR, MTPAP, MTPN, MTR,
MTRES1, MTREX, MTRF1, MTRF1L, MTRFR, MTRNR2L1, MTRR, MTSS1, MTTP, MTURN, MTUS1, MTX1, MTX2, MTX3, MUC1, MUC12, MUC13, MUC15, MUC20, MUC4, MUL1, MUS81, MUSTN1, MVB12A, MVB12B,
MVD, MVK, MVP, MX1, MXD1, MXD4, MXI1, MXRA7, MYADM, MYBBP1A, MYBL1, MYBL2, MYBPC1, MYBPC2, MYC, MYCBP, MYCBP2, MYCBPAP, MYCL, MYCT1, MYD88, MYDGF, MYEF2, MYEOV, MYF5,
MYG1, MYH10, MYH14, MYH7, MYH7B, MYH9, MYL11, MYL12A, MYL12B, MYL2, MYL5, MYL6, MYL6B, MYL9, MYLIP, MYLK, MYLK3, MYMK, MYNN, MYO10, MYO15A, MYO15B, MYO16, MYO18A, MYO18B,
MYO19, MYO1B, MYO1C, MYO1D, MYO1E, MYO1F, MYO1G, MYO3B, MYO5A, MYO5B, MYO6, MYO9A, MYO9B, MYOC, MYOF, MYOM2, MYOM3, MYORG, MYOZ3, MYPN, MYPOP, MYRF, MYRFL, MYT1L, MYZAP,
MZF1, MZT1, MZT2A, MZT2B, N4BP1, N4BP2, N4BP2L1, N4BP2L2, NAA10, NAA15, NAA16, NAA20, NAA25, NAA30, NAA35, NAA38, NAA40, NAA50, NAA60, NAA80, NAAA, NAALADL2, NAB1, NAB2, NABP1,
NABP2, NACA, NACAD, NACC1, NADK, NADK2, NADSYN1, NAE1, NAGK, NAGLU, NAGPA, NAGS, NAIF1, NAIP, NALCN, NALF2, NAMPT, NANOGP8, NANOS1, NANOS2, NANOS3, NANP, NANS, NAP1L1, NAP1L3,
NAP1L4, NAPA, NAPB, NAPEPLD, NAPG, NAPRT, NAPSA, NARF, NARS2, NAT10, NAT16, NAT8, NAT9, NATD1, NAV1, NAV2, NAV3, NAXD, NAXE, NBAS, NBEA, NBEAL1, NBL1, NBN, NBPF1,
NBPF12, NBPF15, NBPF3, NBR1, NCAM2, NCAPD2, NCAPD3, NCAPG, NCAPG2, NCAPH, NCAPH2, NCBP1, NCBP2, NCBP2AS2, NCBP2L, NCBP3, NCCRP1, NCDN, NCEH1, NCF2, NCF4, NCK1, NCK2, NCKAP5L, NCKIPSD,
NCLN, NCMAP, NCOA1, NCOA2, NCOA3, NCOA4, NCOA5, NCOA6, NCOA7, NCOR1, NCOR2, NCS1, NCSTN, NDC1, NDC80, NDE1, NDEL1, NDFIP2, NDOR1, NDP, NDRG1, NDRG2, NDRG4, NDST1, NDST2,
NDST3, NDST4, NDUFA10, NDUFA11, NDUFA12, NDUFA13, NDUFA2, NDUFA3, NDUFA5, NDUFA6, NDUFA7, NDUFA9, NDUFAB1, NDUFAF1, NDUFAF3, NDUFAF4, NDUFAF5, NDUFAF6, NDUFAF7, NDUFAF8, NDUFB1, NDUFB10, NDUFB2, NDUFB3, NDUFB5,
NDUFB6, NDUFB7, NDUFB8, NDUFB9, NDUFC1, NDUFC2, NDUFC2-KCTD14, NDUFS1, NDUFS2, NDUFS3, NDUFS4, NDUFS5, NDUFS6, NDUFS7, NDUFS8, NDUFV1, NDUFV2, NDUFV3, NEB, NEBL, NECAB2, NECAB3, NECAP1, NECAP2, NECTIN1,
NECTIN2, NECTIN3, NEDD1, NEDD4, NEDD4L, NEDD8, NEDD8-MDP1, NEFL, NEGR1, NEIL1, NEIL2, NEK1, NEK10, NEK11, NEK2, NEK3, NEK4, NEK5, NEK6, NEK7, NEK8, NEK9, NELFA, NELFB, NELFCD,
NELFE, NELL2, NEMF, NEMP1, NEMP2, NENF, NEO1, NES, NET1, NETO2, NEU1, NEU2, NEU3, NEU4, NEURL1, NEURL2, NEURL3, NEURL4, NEXN, NF1, NF2, NFAT5, NFATC2, NFATC2IP, NFATC3,
NFATC4, NFE2L1, NFE2L2, NFE2L3, NFIA, NFIB, NFIC, NFIL3, NFIX, NFKB1, NFKB2, NFKBIA, NFKBIB, NFKBID, NFKBIL1, NFKBIZ, NFRKB, NFS1, NFU1, NFX1, NFXL1, NFYA, NFYC, NGDN, NGEF,
NGLY1, NGRN, NHEJ1, NHERF1, NHERF2, NHLRC1, NHLRC2, NHLRC3, NHP2, NHSL1, NHSL2, NHSL3, NIBAN1, NIBAN2, NIBAN3, NICN1, NICOL1, NID1, NID2, NIF3L1, NIFK, NIN, NINL, NIP7, NIPAL1,
NIPAL2, NIPBL, NIPSNAP2, NIPSNAP3A, NISCH, NIT1, NIT2, NKAIN1, NKAIN4, NKAP, NKAPD1, NKD1, NKD2, NKIRAS1, NKIRAS2, NKPD1, NKRF, NKTR, NKX2-1, NKX3-2, NKX6-1, NLE1, NLGN1, NLGN2, NLK,
NLN, NLRC4, NLRC5, NLRP1, NLRP10, NLRP12, NLRP14, NLRP2, NLRP3, NLRX1, NMD3, NME1, NME2, NME4, NME6, NME7, NMNAT1, NMNAT2, NMNAT3, NMRAL1, NMRK1, NMT1, NMT2, NMU, NNMT,
NNT, NOA1, NOAZFP, NOB1, NOC2L, NOC3L, NOC4L, NOCT, NOD1, NODAL, NOL10, NOL11, NOL12, NOL3, NOL4, NOL4L, NOL6, NOL7, NOL8, NOL9, NOLC1, NOM1, NOMO1, NOMO3, NOP10,
NOP14, NOP16, NOP2, NOP53, NOP56, NOP58, NOP9, NOPCHAP1, NOS1AP, NOS2, NOS3, NOSIP, NOSTRIN, NOTCH1, NOVA1, NOVA2, NOX5, NOXA1, NOXO1, NPAS1, NPAS2, NPAS3, NPAT, NPB, NPC1,
NPC2, NPDC1, NPEPPS, NPHP3, NPHS1, NPIPB2, NPIPB8, NPLOC4, NPM1, NPM2, NPM3, NPNT, NPPA, NPPB, NPR1, NPR3, NPRL2, NPRL3, NPTN, NPTX1, NPW, NPY1R, NPY5R, NQO1, NQO2,
NR0B2, NR1D1, NR1D2, NR1H2, NR1H3, NR1H4, NR2C1, NR2C2, NR2C2AP, NR2E1, NR2E3, NR2F1, NR2F2, NR2F6, NR3C1, NR3C2, NR4A1, NR4A2, NR4A3, NR5A1, NR5A2, NR6A1, NRAP, NRARP, NRBP1,
NRBP2, NRDC, NRDE2, NREP, NRF1, NRG1, NRG4, NRIP1, NRIP3, NRK, NRL, NRM, NRN1L, NRP1, NRP2, NRSN2, NRTN, NRXN1, NRXN3, NSA2, NSD1, NSD2, NSD3, NSFL1C, NSG2,
NSL1, NSMAF, NSMCE1, NSMCE2, NSMCE3, NSMCE4A, NSMF, NSRP1, NSUN2, NSUN3, NSUN4, NSUN5, NSUN6, NT5C, NT5C1A, NT5C3A, NT5C3B, NT5DC1, NT5DC2, NT5DC3, NTAN1, NTF3, NTF4, NTHL1, NTMT1,
NTN3, NTN4, NTNG1, NTPCR, NUAK1, NUAK2, NUB1, NUBP1, NUBP2, NUBPL, NUCB1, NUCB2, NUCKS1, NUCLEOLIN, NUDC, NUDCD1, NUDCD2, NUDCD3, NUDT1, NUDT13, NUDT15, NUDT16, NUDT16L1, NUDT17, NUDT18,
NUDT19, NUDT2, NUDT21, NUDT3, NUDT4, NUDT4B, NUDT6, NUDT7, NUDT8, NUDT9, NUF2, NUFIP1, NUFIP2, NUMA1, NUMB, NUMBL, NUP107, NUP133, NUP153, NUP155, NUP160, NUP188, NUP205, NUP210, NUP214,
NUP35, NUP37, NUP42, NUP43, NUP50, NUP54, NUP58, NUP62, NUP85, NUP88, NUP93, NUS1, NUSAP1, NUTF2, NUTM1, NVL, NWD1, NXF1, NXN, NXNL2, NXPE2, NXPE3, NXPH1, NXPH3, NXT1,
NXT2, NYAP1, NYX, OARD1, OAS1, OAS3, OASL, OAT, OAZ1, OAZ2, OAZ3, OBP2B, OBSCN-AS1, OBSL1, OCC1, OCEL1, OCIAD1, OCIAD2, OCLN, OCRL, ODAD1, ODAD2, ODAD3, ODAD4, ODAM,
ODAPH, ODC1, ODF2, ODF2L, ODR4, OFCC1, OFD1, OGA, OGDH, OGDHL, OGFOD1, OGFOD2, OGFOD3, OGFR, OGFRL1, OGG1, OGT, OIP5, OLA1, OLFM1, OLFM3, OLFML1, OLFML3, OLR1, OMA1,
OMD, OMG, ONECUT1, ONECUT2, OOEP, OPA1, OPA3, OPHN1, OPLAH, OPN5, OPRL1, OPRM1, OPTN, OR11L1, OR1G1, OR2AE1, OR2AP1, OR2F2, OR4K2, OR51B5, OR51E1, OR51E2, OR51F2, OR52J3, OR56B1,
OR6F1, OR8S1, OR9A4, OR9G1, ORAI1, ORAI3, ORC1, ORC2, ORC3, ORC4, ORC6, ORM1, ORM2, ORMDL1, ORMDL2, ORMDL3, OSBP, OSBP2, OSBPL10, OSBPL11, OSBPL1A, OSBPL2, OSBPL3, OSBPL5, OSBPL6,
OSBPL7, OSBPL8, OSBPL9, OSCAR, OSCP1, OSER1, OSGEP, OSGEPL1, OSGIN1, OSGIN2, OSMR, OSR2, OST4, OSTC, OTOA, OTOP2, OTOP3, OTUB1, OTUB2, OTUD1, OTUD3, OTUD4, OTUD5, OTUD6B, OTUD7B,
OTULINL, OTX1, OVCA2, OVGP1, OVOL1, OVOL2, OXCT1, OXLD1, OXNAD1, OXR1, OXSM, OXSR1, OXTR, P2RX4, P2RX5, P2RX6, P2RX7, P2RY1, P2RY2, P2RY6, P2RY8, P3H1, P3H2, P3H3, P3H4,
P4HA1, P4HA2, P4HB, P4HTM, PA2G4, PAAF1, PAAT, PABIR1, PABIR2, PABIR3, PABPC1, PABPC4, PABPN1, PACRG, PACS1, PACS2, PACSIN2, PACSIN3, PADI1, PADI4, PADI6, PAF1, PAFAH1B1, PAFAH1B2, PAFAH1B3,
PAFAH2, PAH, PAICS, PAIP1, PAIP2, PAK1, PAK1IP1, PAK4, PAK6, PALB2, PALD1, PALLD, PALM, PALM2AKAP2, PALM3, PALMD, PALS1, PALS2, PAM, PAM16, PAMR1, PAN2, PAN3, PANK1, PANK2,
PANK3, PANX1, PAOX, PAPLN, PAPOLA, PAPOLG, PAPPA, PAPSS1, PAPSS2, PAQR4, PAQR5, PAQR7, PAQR8, PARD3, PARD3B, PARD6A, PARD6B, PARG, PARK7, PARL, PARN, PARP1, PARP10, PARP12, PARP14,
PARP15, PARP16, PARP2, PARP3, PARP6, PARP8, PARP9, PARPBP, PARS2, PARVA, PASK, PATJ, PATL1, PATL2, PATZ1, PAWR, PAX3, PAX6, PAX8, PAXBP1, PAXIP1, PAXX, PBDC1, PBK, PBLD,
PBRM1, PBX1, PBX2, PBX3, PBXIP1, PC, PCBD1, PCBD2, PCBP1, PCBP2, PCBP3, PCBP4, PCCA, PCCB, PCDH1, PCDH10, PCDH17, PCDH7, PCDH9, PCDHA11, PCDHA12, PCDHA4, PCDHA6, PCDHA7, PCDHAC2,
PCDHB1, PCDHB11, PCDHB13, PCDHB7, PCDHB8, PCDHB9, PCDHGA1, PCDHGA10, PCDHGB4, PCED1B, PCF11, PCGF1, PCGF2, PCGF3, PCGF5, PCGF6, PCID2, PCIF1, PCK1, PCK2, PCLAF, PCM1, PCMT1, PCMTD1, PCMTD2,
PCNA, PCNP, PCNT, PCNX1, PCNX2, PCNX3, PCNX4, PCOLCE, PCOLCE2, PCP4, PCSK1, PCSK1N, PCSK4, PCSK6, PCSK7, PCSK9, PCTP, PCYOX1, PCYOX1L, PCYT1A, PCYT1B, PDAP1, PDCD1, PDCD10, PDCD11,
PDCD1LG2, PDCD2, PDCD2L, PDCD4, PDCD5, PDCD6, PDCD6IP, PDCD7, PDCL3, PDE11A, PDE12, PDE1A, PDE1C, PDE2A, PDE3A, PDE4A, PDE4B, PDE4C, PDE4D, PDE4DIP, PDE6D, PDE7A, PDE7B, PDE8A, PDE9A,
PDF, PDGFA, PDGFB, PDGFC, PDGFRA, PDGFRB, PDGFRL, PDHA1, PDHB, PDHX, PDIA3, PDIA5, PDIA6, PDIK1L, PDK1, PDK2, PDK3, PDK4, PDLIM1, PDLIM2, PDLIM4, PDLIM5, PDLIM7, PDP1, PDPK1,
PDPN, PDPR, PDS5A, PDS5B, PDSS1, PDSS2, PDXDC1, PDXK, PDXP, PDZD2, PDZD7, PDZD8, PDZD9, PDZK1, PDZK1IP1, PDZRN3, PEA15, PEAK1, PEAK3, PEBP1, PECAM1, PECR, PEDS1, PEDS1-UBE2V1, PEF1,
PEG10, PELI2, PELO, PELP1, PEMT, PEPD, PER1, PER2, PER3, PERM1, PERP, PES1, PET100, PET117, PEX1, PEX10, PEX11A, PEX11B, PEX11G, PEX12, PEX13, PEX14, PEX19, PEX2, PEX26,
PEX3, PEX39, PEX5, PEX6, PEX7, PFAS, PFDN1, PFDN4, PFDN5, PFDN6, PFKFB1, PFKFB2, PFKFB3, PFKFB4, PFKL, PFKM, PFKP, PFN1, PFN2, PFN4, PGAM1, PGAM2, PGAM5, PGAP1, PGAP2,
PGAP3, PGAP4, PGAP6, PGBD1, PGBD2, PGBD3, PGBD4, PGBD5, PGC, PGCKA1, PGD, PGF, PGGHG, PGGT1B, PGK1, PGLS, PGM1, PGM2, PGM2L1, PGM3, PGP, PGPEP1, PGRMC2, PGS1, PHACTR1,
PHACTR2, PHACTR4, PHAF1, PHAX, PHB1, PHB2, PHC1, PHC2, PHETA1, PHF1, PHF10, PHF11, PHF12, PHF13, PHF14, PHF19, PHF2, PHF20, PHF20L1, PHF21A, PHF21B, PHF23, PHF24, PHF3, PHF5A,
PHF7, PHF8, PHGDH, PHIP, PHKA1, PHKA2, PHKB, PHKG2, PHLDA1, PHLDA2, PHLDA3, PHLDB1, PHLDB2, PHLDB3, PHLPP1, PHLPP2, PHOSPHO1, PHOSPHO2, PHPT1, PHRF1, PHTF1, PHTF2, PHYH, PHYHIP, PHYKPL,
PI3, PI4K2A, PI4K2B, PI4KB, PIAS1, PIAS2, PIAS3, PIAS4, PIBF1, PICALM, PICK1, PIDD1, PIERCE1, PIERCE2, PIEZO1, PIEZO2, PIF1, PIGB, PIGC, PIGF, PIGG, PIGH, PIGL, PIGM, PIGN,
PIGO, PIGP, PIGQ, PIGS, PIGT, PIGU, PIGV, PIGW, PIGX, PIGZ, PIH1D1, PIH1D2, PIK3AP1, PIK3C2A, PIK3C2G, PIK3C3, PIK3CA, PIK3CB, PIK3CD, PIK3IP1, PIK3R1, PIK3R2, PIK3R3, PIK3R4, PIKFYVE,
PILRB, PIM1, PIM2, PIM3, PIMREG, PIN1, PINK1, PINX1, PIP4K2A, PIP4K2B, PIP4K2C, PIP4P1, PIP4P2, PIP5K1A, PIP5K1B, PIP5K1C, PIP5KL1, PIPOX, PIR, PISD, PITHD1, PITPNB, PITPNC1, PITPNM1, PITPNM2,
PITRM1, PITX1, PITX2, PITX3, PIWIL2, PIWIL3, PIWIL4, PJA2, PJVK, PKD1, PKD1L2, PKD2, PKDCC, PKHD1L1, PKIA, PKIB, PKIG, PKLR, PKM, PKMYT1, PKN2, PKN3, PKNOX1, PKP1, PKP2,
PKP3, PKP4, PLA2G15, PLA2G1B, PLA2G2A, PLA2G2F, PLA2G4B, PLA2G4C, PLA2G6, PLA2G7, PLA2R1, PLAA, PLAAT1, PLAAT2, PLAAT3, PLAAT5, PLAC1, PLAC8, PLAC9, PLAG1, PLAGL1, PLAGL2, PLAT, PLAU, PLAUR,
PLB1, PLBD1, PLBD2, PLCB1, PLCB4, PLCD1, PLCD3, PLCD4, PLCG1, PLCG2, PLCH1, PLCH2, PLCL1, PLCL2, PLCXD1, PLCXD2, PLD1, PLD2, PLD3, PLD6, PLEC, PLEK2, PLEKHA1, PLEKHA2, PLEKHA3,
PLEKHA4, PLEKHA5, PLEKHA6, PLEKHA7, PLEKHA8, PLEKHB1, PLEKHD1, PLEKHF1, PLEKHF2, PLEKHG1, PLEKHG2, PLEKHG3, PLEKHG4, PLEKHG4B, PLEKHG5, PLEKHG6, PLEKHG7, PLEKHH1, PLEKHH2, PLEKHH3, PLEKHJ1, PLEKHM1, PLEKHM2, PLEKHM3, PLEKHN1,
PLEKHO1, PLEKHS1, PLET1, PLG, PLGRKT, PLIN2, PLIN3, PLK1, PLK2, PLK3, PLK4, PLOD1, PLOD2, PLOD3, PLPBP, PLPP2, PLPP3, PLPP5, PLPP6, PLPP7, PLPPR2, PLPPR5, PLS1, PLS3, PLSCR1,
PLSCR2, PLSCR3, PLSCR4, PLVAP, PLXDC1, PLXDC2, PLXNA4, PLXNB1, PLXNB2, PLXNB3, PLXND1, PMAIP1, PMEL, PMEPA1, PMF1, PML, PMM2, PMP22, PMPCA, PMPCB, PMS1, PMS2, PNCK, PNISR, PNKD,
PNKP, PNLIPRP1, PNMA3, PNMT, PNN, PNO1, PNP, PNPLA1, PNPLA2, PNPLA3, PNPLA4, PNPLA5, PNPLA6, PNPLA7, PNPLA8, PNPT1, PNRC1, PNRC2, POC1A, POC1B, POC1B-GALNT4, POC5, PODNL1, PODXL, PODXL2,
POF1B, POFUT1, POFUT2, POFUT3, POFUT4, POGK, POGLUT1, POGLUT2, POGLUT3, POGZ, POLA2, POLB, POLD1, POLD2, POLD3, POLD4, POLDIP2, POLDIP3, POLE, POLE2, POLE3, POLE4, POLG, POLG2, POLH,
POLI, POLK, POLL, POLQ, POLR1A, POLR1B, POLR1C, POLR1D, POLR1E, POLR1F, POLR1G, POLR1H, POLR2A, POLR2B, POLR2C, POLR2D, POLR2E, POLR2H, POLR2J, POLR2J3, POLR2K, POLR2L, POLR2M, POLR3A, POLR3B,
POLR3C, POLR3D, POLR3E, POLR3G, POLR3GL, POLR3H, POLRMT, POM121, POM121C, POM121L2, POMGNT1, POMGNT2, POMK, POMP, POMT1, POMT2, POMZP3, PON1, PON2, POP1, POP4, POP5, POP7, POPDC2, POR,
POT1, POTEF, POU2AF1, POU2AF3, POU2F1, POU2F2, POU2F3, POU3F1, POU3F3, POU6F1, POU6F2, PPA2, PPAN, PPARA, PPARD, PPARG, PPARGC1A, PPAT, PPBP, PPCDC, PPCS, PPDPF, PPFIA1, PPFIA2, PPFIA3,
PPFIBP1, PPFIBP2, PPHLN1, PPIA, PPIB, PPIC, PPIE, PPIF, PPIG, PPIH, PPIL1, PPIL2, PPIL3, PPIL4, PPIL6, PPIP5K2, PPM1A, PPM1B, PPM1D, PPM1F, PPM1G, PPM1H, PPM1J, PPM1K, PPM1L,
PPM1M, PPM1N, PPME1, PPOX, PPP1CA, PPP1CB, PPP1CC, PPP1R10, PPP1R12A, PPP1R12B, PPP1R12C, PPP1R13B, PPP1R13L, PPP1R14B, PPP1R15A, PPP1R15B, PPP1R16A, PPP1R1B, PPP1R1C, PPP1R2, PPP1R21, PPP1R26, PPP1R27, PPP1R35, PPP1R37,
PPP1R3C, PPP1R3D, PPP1R3E, PPP1R3F, PPP1R3G, PPP1R42, PPP1R7, PPP1R8, PPP1R9A, PPP1R9B, PPP2CA, PPP2CB, PPP2R1A, PPP2R1B, PPP2R2A, PPP2R2D, PPP2R3A, PPP2R3B, PPP2R3C, PPP2R5A, PPP2R5B, PPP2R5C, PPP2R5D, PPP3CA, PPP3CB,
PPP3CC, PPP3R1, PPP4C, PPP4R1, PPP4R2, PPP4R3A, PPP4R3B, PPP4R4, PPP5D1P, PPP6C, PPP6R1, PPP6R2, PPP6R3, PPT2, PPWD1, PRADC1, PRAG1, PRAME, PRCC, PRCD, PRCP, PRDM1, PRDM10, PRDM11, PRDM15,
PRDM2, PRDM6, PRDM8, PRDX1, PRDX2, PRDX3, PRDX5, PRDX6, PRELID1, PRELID3A, PREPL, PREX1, PREX2, PRH1, PRICKLE1, PRICKLE2, PRICKLE4, PRIM1, PRIM2, PRIMPOL, PRKAA1, PRKAA2, PRKAB1, PRKAB2, PRKACA,
PRKACB, PRKAG1, PRKAG2, PRKAG3, PRKAR1A, PRKAR1B, PRKAR2A, PRKCA, PRKCD, PRKCE, PRKCG, PRKCH, PRKCI, PRKCQ, PRKCSH, PRKCZ, PRKD1, PRKD2, PRKDC, PRKN, PRKRA, PRKRIP1, PRLHR, PRLR, PRMT1,
PRMT2, PRMT2IP, PRMT5, PRMT6, PRMT7, PRMT9, PRND, PRNP, PRNT, PROC, PROCA1, PRODH2, PROKR1, PROM1, PRORP, PROS1, PROSER1, PROSER2, PROSER3, PROZ, PRP4K, PRPF18, PRPF19, PRPF3, PRPF31,
PRPF38A, PRPF38B, PRPF4, PRPF40A, PRPF40B, PRPF6, PRPF8, PRPH, PRPS1, PRPSAP1, PRPSAP2, PRR11, PRR12, PRR13, PRR14, PRR14L, PRR15L, PRR16, PRR19, PRR3, PRR32, PRR34, PRR36, PRR4, PRR5,
PRR5-ARHGAP8, PRR5L, PRR7, PRRC1, PRRC2A, PRRC2B, PRRG1, PRRG2, PRRT1, PRRT1B, PRRT2, PRRT3, PRRT4, PRRX2, PRSS16, PRSS2, PRSS22, PRSS23, PRSS27, PRSS35, PRSS51, PRSS8, PRTFDC1, PRTG, PRUNE1,
PRUNE2, PRX, PRXL2B, PRXL2C, PSAP, PSAPL1, PSAT1, PSCA, PSD, PSD3, PSD4, PSEN1, PSEN2, PSENEN, PSG5, PSIP1, PSKH2, PSMA1, PSMA2, PSMA3, PSMA4, PSMA5, PSMA6, PSMA7, PSMB1,
PSMB10, PSMB11, PSMB3, PSMB4, PSMB5, PSMB6, PSMB7, PSMB9, PSMC1, PSMC2, PSMC3, PSMC3IP, PSMC4, PSMC5, PSMC6, PSMD1, PSMD11, PSMD12, PSMD13, PSMD14, PSMD2, PSMD3, PSMD4, PSMD5, PSMD6,
PSMD7, PSMD8, PSMD9, PSME1, PSME2, PSME3, PSME3IP1, PSME4, PSMF1, PSMG2, PSMG3, PSMG4, PSORS1C1, PSORS1C2, PSPH, PSRC1, PSTK, PSTPIP1, PSTPIP2, PTBP1, PTBP2, PTBP3, PTCD1, PTCD2, PTCD3,
PTCH1, PTCHD1, PTDSS1, PTDSS2, PTEN, PTGDS, PTGER1, PTGER4, PTGES2, PTGES3, PTGES3L, PTGFR, PTGFRN, PTGIS, PTGR1, PTGR2, PTGR3, PTH1R, PTH2, PTHLH, PTK2, PTK2B, PTK6, PTK7, PTMA,
PTMS, PTOV1, PTP4A1, PTP4A2, PTP4A3, PTPA, PTPMT1, PTPN1, PTPN11, PTPN12, PTPN13, PTPN14, PTPN18, PTPN2, PTPN21, PTPN23, PTPN4, PTPN6, PTPN7, PTPN9, PTPRA, PTPRC, PTPRD, PTPRE, PTPRF,
PTPRG, PTPRH, PTPRJ, PTPRK, PTPRM, PTPRN, PTPRO, PTPRS, PTPRU, PTRH1, PTRH2, PTRHD1, PTS, PTTG1, PTTG1IP, PTX3, PUDP, PUF60, PUM1, PUM2, PUM3, PURA, PURB, PURG, PUS1,
PUS10, PUS7L, PUSL1, PVR, PWP1, PWWP2A, PWWP3A, PXDC1, PXDN, PXDNL, PXMP2, PXN, PXT1, PXYLP1, PYCR1, PYCR2, PYCR3, PYGB, PYGL, PYGO1, PYGO2, PYM1, PYROXD1, PYROXD2, PYURF,
PYY, QARS1, QDPR, QKI, QNG1, QPCT, QPCTL, QPRT, QRICH1, QRICH2, QRSL1, QSER1, QSOX1, QTGAL, QTMAN, QTRT1, QTRT2, R3HCC1, R3HCC1L, R3HDM1, R3HDM2, R3HDM4, R3HDML, RAB10, RAB11A,
RAB11B, RAB11FIP1, RAB11FIP2, RAB11FIP3, RAB11FIP4, RAB11FIP5, RAB13, RAB14, RAB17, RAB18, RAB1A, RAB1B, RAB21, RAB23, RAB24, RAB25, RAB26, RAB27A, RAB28, RAB29, RAB2A, RAB2B, RAB30, RAB31, RAB33B,
RAB34, RAB35, RAB37, RAB3C, RAB3D, RAB3IL1, RAB3IP, RAB40B, RAB40C, RAB43, RAB4B, RAB5A, RAB5B, RAB5C, RAB5IF, RAB6A, RAB7A, RAB7B, RAB8A, RAB8B, RABAC1, RABEP1, RABEP2, RABEPK, RABGAP1,
RABGAP1L, RABGEF1, RABGGTA, RABGGTB, RABL2B, RABL3, RABL6, RAC1, RAC3, RACGAP1, RACK1, RAD1, RAD17, RAD18, RAD21, RAD21L1, RAD23A, RAD23B, RAD50, RAD51, RAD51AP1, RAD51B, RAD51C, RAD51D, RAD52,
RAD54B, RAD54L, RAD9A, RAD9B, RADIL, RAE1, RAET1E, RAET1L, RAF1, RAG1, RAI1, RAI14, RALA, RALB, RALBP1, RALGAPA1, RALGAPA2, RALGAPB, RALGDS, RALGPS1, RALGPS2, RALY, RAMP1, RAN, RANBP1,
RANBP10, RANBP17, RANBP2, RANBP3, RANBP3L, RANBP6, RANBP9, RANGAP1, RANGRF, RAP1A, RAP1B, RAP1GAP, RAP1GAP2, RAP1GDS1, RAP2A, RAP2B, RAP2C, RAPGEF1, RAPGEF2, RAPGEF3, RAPGEF5, RAPGEF6, RAPGEFL1, RAPH1, RARA,
RARB, RARG, RARRES1, RARRES2, RARS1, RARS2, RASA1, RASA2, RASA3, RASAL1, RASAL2, RASD1, RASGEF1A, RASGEF1B, RASGEF1C, RASGRF1, RASGRP2, RASGRP3, RASL10B, RASSF1, RASSF10, RASSF2, RASSF3, RASSF4, RASSF5,
RASSF7, RASSF8, RAVER1, RB1CC1, RBAK, RBAK-RBAKDN, RBBP4, RBBP5, RBBP6, RBBP8, RBBP8NL, RBBP9, RBCK1, RBFA, RBFOX2, RBIS, RBKS, RBL1, RBL2, RBM12, RBM12B, RBM14, RBM15, RBM15B, RBM17,
RBM18, RBM19, RBM20, RBM22, RBM23, RBM24, RBM25, RBM26, RBM27, RBM28, RBM3, RBM33, RBM34, RBM39, RBM4, RBM41, RBM42, RBM45, RBM47, RBM48, RBM4B, RBM5, RBM6, RBM7, RBM8A,
RBMS1, RBMS2, RBMS3, RBMX, RBMXL1, RBP1, RBP2, RBP4, RBPJ, RBPJL, RBPMS, RBSN, RBX1, RC3H1, RC3H2, RCAN1, RCAN2, RCAN3, RCBTB1, RCBTB2, RCC1, RCC1L, RCC2, RCCD1, RCE1,
RCHY1, RCL1, RCN1, RCN2, RCN3, RCOR1, RCOR2, RCOR3, RCSD1, RDH10, RDH11, RDH12, RDH13, RDH14, RDH5, RDM1, RDX, REC8, RECQL4, RECQL5, REEP1, REEP4, REEP5, REEP6, REG4,
REL, RELA, RELB, RELCH, RELL1, RELL2, RELT, REP15, REPIN1, REPS1, RER1, RERE, RERG, RERGL, RESF1, RESP18, REST, RETREG2, RETREG3, RETSAT, REV1, REV3L, REX1BD, REXO1, REXO2,
REXO4, REXO5, RFC1, RFC2, RFC3, RFC4, RFC5, RFESD, RFFL, RFK, RFLNA, RFNG, RFT1, RFTN1, RFWD3, RFX1, RFX2, RFX3, RFX4, RFX5, RFX7, RFX8, RFXANK, RGL1, RGL2,
RGL3, RGMA, RGMB, RGN, RGPD8, RGS1, RGS10, RGS14, RGS17, RGS19, RGS2, RGS20, RGS22, RGS3, RGS4, RGS5, RGS6, RGS7, RGS9, RGS9BP, RHBDD1, RHBDD2, RHBDD3, RHBDF1, RHBDF2,
RHBDL2, RHBG, RHCG, RHEB, RHEBL1, RHNO1, RHOA, RHOB, RHOBTB2, RHOBTB3, RHOC, RHOD, RHOF, RHOG, RHOH, RHOQ, RHOT1, RHOT2, RHOU, RHPN1, RHPN2, RIBC2, RIC8A, RIC8B, RICTOR,
RIDA, RIF1, RIGI, RILP, RILPL1, RILPL2, RIMBP2, RIMKLB, RIMOC1, RIMS1, RIN1, RIN2, RIN3, RING1, RINL, RINT1, RIOK1, RIOK2, RIOK3, RIOX1, RIOX2, RIPK1, RIPK2, RIPK4, RIPOR1,
RIPOR2, RIT1, RITA1, RLF, RLIG1, RLIM, RMC1, RMDN1, RMDN2, RMI1, RMI2, RMND1, RMND5A, RMND5B, RMP64, RNASE2, RNASE7, RNASEH1, RNASEH2A, RNASEH2B, RNASEH2C, RNASEK, RNASEK-C17orf49, RND1, RND2,
RND3, RNF10, RNF103, RNF111, RNF113A, RNF114, RNF115, RNF121, RNF122, RNF123, RNF126, RNF128, RNF13, RNF130, RNF138, RNF139, RNF14, RNF141, RNF144A, RNF144B, RNF145, RNF146, RNF149, RNF150, RNF152,
RNF157, RNF166, RNF167, RNF168, RNF170, RNF180, RNF181, RNF182, RNF185, RNF186, RNF187, RNF19A, RNF19B, RNF2, RNF20, RNF207, RNF213, RNF214, RNF215, RNF216, RNF217, RNF220, RNF222, RNF223, RNF227,
RNF24, RNF25, RNF31, RNF32, RNF38, RNF39, RNF4, RNF40, RNF41, RNF43, RNF44, RNF5, RNF6, RNF7, RNFT1, RNFT2, RNGTT, RNH1, RNMT, RNPC3, RNPEP, RNPEPL1, RNPS1, RO60, ROBO1,
ROBO3, ROBO4, ROCK1, ROCK2, ROGDI, ROM1, ROMO1, ROPN1L, ROR1, ROR2, RORA, RORC, RP1, RP1L1, RP2, RPA1, RPA3, RPAIN, RPAP1, RPAP2, RPAP3, RPE, RPEL1, RPF2, RPGR,
RPGRIP1, RPGRIP1L, RPH3A, RPH3AL, RPIA, RPL10, RPL10A, RPL11, RPL12, RPL13, RPL13A, RPL14, RPL15, RPL17, RPL17-C18orf32, RPL18, RPL18A, RPL19, RPL21, RPL22, RPL22L1, RPL23, RPL23A, RPL24, RPL26,
RPL26L1, RPL27, RPL27A, RPL28, RPL29, RPL3, RPL30, RPL31, RPL32, RPL34, RPL35, RPL35A, RPL36, RPL36A, RPL36A-HNRNPH2, RPL36AL, RPL37, RPL37A, RPL38, RPL39, RPL39L, RPL4, RPL41, RPL5, RPL6,
RPL7, RPL7A, RPL7L1, RPL8, RPL9, RPLP0, RPLP1, RPLP2, RPN1, RPN2, RPP14, RPP21, RPP25L, RPP38, RPP40, RPRD1B, RPRD2, RPS10, RPS11, RPS12, RPS13, RPS14, RPS15, RPS15A, RPS16,
RPS17, RPS18, RPS19, RPS19BP1, RPS2, RPS20, RPS21, RPS23, RPS24, RPS25, RPS26, RPS27, RPS27A, RPS27L, RPS28, RPS29, RPS3, RPS3A, RPS4X, RPS4Y1, RPS5, RPS6, RPS6KA1, RPS6KA2, RPS6KA3,
RPS6KA4, RPS6KA5, RPS6KB1, RPS6KB2, RPS6KC1, RPS7, RPS8, RPS9, RPSA, RPTOR, RPUSD1, RPUSD3, RPUSD4, RRAD, RRAGA, RRAGC, RRAGD, RRAS, RRAS2, RRBP1, RREB1, RRM1, RRM2, RRM2B, RRN3,
RRP1, RRP12, RRP15, RRP1B, RRP7A, RRP8, RRP9, RRS1, RSAD2, RSBN1, RSBN1L, RSF1, RSL1D1, RSL24D1, RSPH14, RSPH3, RSPH6A, RSPO2, RSPRY1, RSRC1, RSRC2, RSRP1, RSU1, RTBDN, RTCA,
RTEL1, RTEL1-TNFRSF6B, RTF1, RTF2, RTKN, RTL10, RTL3, RTL9, RTN2, RTN3, RTN4, RTN4IP1, RTN4R, RTN4RL1, RTTN, RUBCN, RUFY1, RUFY2, RUFY3, RUFY4, RUMY2, RUMY4, RUNDC1, RUNDC3A, RUNDC3B,
RUNX1, RUNX1T1, RUNX2, RUNX3, RUSC1, RUSC2, RUSF1, RUVBL1, RUVBL2, RWDD2A, RWDD2B, RXFP1, RXFP3, RXFP4, RXRA, RXRB, RXYLT1, RYBP, RYK, RYR1, RYR2, RYR3, S100A1, S100A10, S100A11,
S100A12, S100A13, S100A16, S100A2, S100A4, S100A5, S100A6, S100A9, S100B, S100P, S100PBP, S1PR1, S1PR2, S1PR3, S1PR5, SAA1, SAA2, SAA2-SAA4, SAA4, SAAL1, SACK1A, SACK1B, SACK1C, SACK1D, SACK1E,
SACK1F, SACK1G, SACK1H, SACM1L, SAE1, SAFB, SAFB2, SAG, SALL1, SALL4, SAMD10, SAMD11, SAMD12, SAMD13, SAMD14, SAMD15, SAMD3, SAMD4A, SAMD4B, SAMD7, SAMD8, SAMD9, SAMD9L, SAMM50, SAMTOR,
SANBR, SAP18, SAP30, SAP30BP, SAP30L, SAPCD2, SAR1A, SAR1B, SARAF, SARDH, SARM1, SARNP, SARS2, SART1, SART3, SASH1, SASS6, SAT1, SAT2, SATB1, SAV1, SAXO1, SAXO2, SAXO4, SAXO6,
SAYSD1, SBDS, SBF1, SBF2, SBK1, SBNO1, SBNO2, SBSN, SBSPON, SC5D, SCAF1, SCAF11, SCAF4, SCAF8, SCAI, SCAMP1, SCAMP2, SCAMP3, SCAMP4, SCAMP5, SCAND1, SCAND3, SCAP, SCAPER, SCARA5,
SCARB1, SCARB2, SCARF1, SCCPDH, SCD, SCEL, SCFD1, SCFD2, SCG2, SCG3, SCG5, SCGB2A1, SCGB2B2, SCGN, SCIN, SCLT1, SCLY, SCMH1, SCML1, SCN1A, SCN1B, SCN2A, SCN4A, SCN4B, SCN5A,
SCN8A, SCNM1, SCNN1A, SCNN1D, SCNN1G, SCO1, SCO2, SCOC, SCP2, SCPEP1, SCRIB, SCRN1, SCRN2, SCUBE1, SCUBE2, SCUBE3, SCYGR1, SCYGR2, SCYL1, SCYL2, SCYL3, SDAD1, SDC1, SDC2, SDC4,
SDCBP, SDCBP2, SDCCAG8, SDE2, SDF2, SDF2L1, SDF4, SDHA, SDHAF1, SDHAF3, SDHB, SDHC, SDHD, SDK1, SDK2, SDR16C5, SDR39U1, SDR42E1, SDSL, SEC11A, SEC11C, SEC13, SEC14L1, SEC14L2, SEC14L3,
SEC16A, SEC16B, SEC22A, SEC22B, SEC22C, SEC23A, SEC23IP, SEC24A, SEC24B, SEC24C, SEC31A, SEC61A1, SEC61A2, SEC61B, SEC61G, SEC62, SEC63, SECISBP2, SECISBP2L, SECTM1, SEH1L, SEL1L, SEL1L2, SEL1L3, SELENBP1,
SELENOF, SELENOH, SELENOI, SELENOM, SELENOO, SELENOP, SELENOS, SELENOT, SELENOW, SELP, SEM1, SEMA3A, SEMA3B, SEMA3C, SEMA3D, SEMA3E, SEMA3F, SEMA4A, SEMA4B, SEMA4C, SEMA4D, SEMA4G, SEMA5A, SEMA5B, SEMA6A,
SEMA7A, SENP1, SENP2, SENP3, SENP3-EIF4A1, SENP5, SENP6, SENP7, SENP8, SEPHS1, SEPSECS, SEPTIN1, SEPTIN10, SEPTIN11, SEPTIN12, SEPTIN14, SEPTIN2, SEPTIN5, SEPTIN7, SEPTIN8, SEPTIN9, SERBP1, SERF2, SERGEF, SERINC1,
SERINC3, SERINC4, SERINC5, SERP1, SERPINA1, SERPINA10, SERPINA11, SERPINA12, SERPINA3, SERPINA6, SERPINA7, SERPINB1, SERPINB2, SERPINB6, SERPINB7, SERPINB8, SERPINB9, SERPINE1, SERPINE2, SERPINF1, SERPINF2, SERPING1, SERPINH1, SERPINI1, SERTAD1,
SERTAD2, SERTAD3, SERTAD4, SESN1, SESN2, SESTD1, SET, SETBP1, SETD1A, SETD1B, SETD2, SETD3, SETD4, SETD5, SETD6, SETD7, SETDB1, SETDB2, SETMAR, SETX, SEZ6, SEZ6L, SEZ6L2, SF1, SF3A1,
SF3A2, SF3A3, SF3B1, SF3B2, SF3B3, SF3B4, SF3B5, SF3B6, SFI1, SFMBT2, SFN, SFPQ, SFR1, SFRP4, SFSWAP, SFT2D1, SFT2D2, SFT2D3, SFTA2, SFTPA2, SFTPB, SFTPD, SFXN1, SFXN2, SFXN3,
SFXN4, SFXN5, SGCA, SGCZ, SGF29, SGK1, SGK3, SGMS1, SGMS2, SGO1, SGO2, SGPL1, SGPP1, SGSH, SGSM2, SGSM3, SGTA, SGTB, SH2B1, SH2B2, SH2B3, SH2D1A, SH2D3A, SH2D3C, SH2D4A,
SH2D4B, SH2D5, SH2D6, SH2D7, SH3BGR, SH3BGRL, SH3BGRL2, SH3BGRL3, SH3BP1, SH3BP2, SH3BP4, SH3BP5, SH3BP5L, SH3D19, SH3GL1, SH3GL3, SH3KBP1, SH3PXD2A, SH3PXD2B, SH3RF1, SH3RF2, SH3TC1, SH3TC2, SH3YL1, SHANK2,
SHARPIN, SHB, SHBG, SHC1, SHC2, SHC3, SHC4, SHF, SHFL, SHH, SHISA5, SHISA7, SHISA8, SHISA9, SHKBP1, SHLD1, SHLD2, SHLD3, SHMT1, SHMT2, SHOC1, SHOC2, SHPK, SHPRH, SHQ1,
SHROOM2, SHROOM3, SHTN1, SIAH1, SIAH2, SIDT1, SIDT2, SIGIRR, SIGLEC1, SIGLEC6, SIGLEC8, SIGLECL1, SIGMAR1, SIK2, SIK3, SIKE1, SIL1, SIN3A, SINHCAF, SIPA1, SIPA1L1, SIPA1L3, SIRAL1, SIRAL2, SIRPA,
SIRPG, SIRT1, SIRT2, SIRT3, SIRT4, SIRT5, SIRT6, SIRT7, SIT1, SIVA1, SIX1, SIX3, SIX4, SIX5, SKA1, SKA2, SKA3, SKAP2, SKI, SKIC2, SKIC3, SKIC8, SKIDA1, SKIL, SKP1
